Gene set: PMC3049961__F8
Species: Homo sapiens
Database: Harmonizome dataset PFOCR Pathway Figure Associations 2023
Description: Analysis of phosphotyrosine signaling in glioblastoma identifies STAT5 as a novel downstream target of ΔEGFR (Pathway Figure Optical Character Recognition, )
Study: PMC3049961
Link: https://pfocr.wikipathways.org/figures/PMC3049961__F8.html
Set type: pathway

Genes (20):
BCAR1, CDK3, CDK7, EGFR, ERRFI1, GAB1, GJA1, MAPK1, MET, NEDD9, PKP4, PLCG1, PRKCA, PTK2, PXN, SDC2, SHB, SRC, STAT5B, TNS3
